diacylglycerol-dependent, calcium-independent serine/threonine kinase activity
Mus musculus, Gene Ontology annotations

Catalysis of the reaction: ATP + a protein = ADP + a phosphoprotein. This reaction is activated by diacylglycerol but not by calcium.

Identifier: GO:0004699
Synonyms: calcium-independent PKC activity; novel protein kinase C activity
Parent terms: is a diacylglycerol-dependent serine/threonine kinase activity
Aspect: molecular function
Evidence codes: IDA direct assay; IEA electronic annotation; ISO sequence orthology

Genes annotated directly (5):
- Prkcd (protein kinase C, delta): enables, IDA PMID:22885697; ISO; IEA
- Prkce (protein kinase C, epsilon): enables, IDA PMID:10879655; IEA; ISO
- Prkch (protein kinase C, eta): enables, ISO; IEA
- Prkci (protein kinase C, iota): enables, IDA PMID:9819385
- Prkcq (protein kinase C, theta): enables, ISO
